# TCF7 (transcription factor 7)

Organism: Homo sapiens
Source: ChEA3, Enrichr query co-occurrence library
Content: the 300 genes that most often appear with the factor in gene lists submitted for enrichment analysis

Co-occurring genes (298):
LEF1, EGR1, ETS1, SMIM29, PXDN, IL7R, NCOA3, AURKB, MYC, BHLHE40, LCK, CCR7, CXCR4, FOS, ARL4C, BCL11B, LRIG1, PRDM1, DUSP6, JUN, IRF1, PLPPR3, CDKN1A, FOXO1, SATB1,
HHAT, HOOK2, RUNX1, KLF4, CD44, DDIT4, MRTFA, JUNB, RUNX3, ABLIM1, CCND2, BACH2, ID3, SGK1, IRF8, ZFP36L1, FOXP1, KLF2, BCL2, TRIB2, SOX4, PTP4A3, TRAF3, GATA3, LTB,
SMAD3, ITGA6, IFITM1, CCL5, TNFAIP3, TXNIP, CELSR1, FYN, PMEPA1, ITM2C, RGS2, DGKA, MYB, BCL6, EGR2, SOCS3, STAT1, CD74, TGFBI, ZAP70, CD3E, DUSP4, ST6GAL1, NR4A2, RASGRP1,
NFATC2, FGFR1, FYB1, SOX9, MEF2C, PIK3IP1, AXIN2, PDPK1, CCND1, DUSP12, NR4A1, STAT4, DLEC1, MT2A, CXCL10, SELL, CD3D, TINAGL1, VIM, RORA, ID2, DDR2, POLR1G, NFKBIA, GATD3,
ZFP36L2, ATF3, S1PR1, NT5E, BIRC3, CAMK4, LAPTM5, RAC2, PIK3R1, VCAN, RUNX2, S100A4, GADD45B, CD27, CD2, HOOK1, CD83, SLC7A5, TGFB1, DUSP2, LGALS1, FOSB, GPR183, PMAIP1, TSC22D3,
MTSS1, EGR3, MAFB, RIPOR2, SERPINE2, PRKCH, TNFRSF1B, SMAD7, VEGFA, EFNA2, PLAUR, ADGRE5, LGALS13, CXXC1, SULF2, ZFP36, BTG2, CYFIP2, RASGRP2, PIK3CD, KLF6, LGALS3, EPAS1, FN1, SORL1,
TGFBR2, ITGB2, CD3G, IKZF1, AHNAK, THBS1, TGM2, ACTN1, DUSP5, ADAM19, FANCA, CD9, TCF7L2, CD55, ADGRG1, CEBPD, IL2RB, BTG1, LONP1, TENT5C, ARID5B, NFATC1, PKN1, SRGN, IER3,
IGFBP3, HBEGF, TRIB1, ITGB7, IGFBP4, PTPRC, SERPINE1, EOMES, ARHGEF3, UCP2, HMGA1, CTSS, DHRS3, ETV5, SPRY1, PHLDA1, PRKCB, MCAM, CLU, BCL3, IL2RG, CORO1A, EVL, CEBPB, ITK,
CTDSP2, ANK1, IL6ST, NIBAN1, DPP4, CD247, SLC40A1, FXYD5, EBF1, PGF, ST3GAL1, SPOCK2, S100A6, ICAM1, ANXA1, SERPINB8, ITGA4, FOSL2, CNRIP1, RARA, AKAP12, CHST11, PTGER4, SLC2A3, RGS10,
COTL1, SEMA7A, MAFF, PPP1R16B, CD4, TPM1, TOX4, ISG20, CD52, RGS16, IGF1R, FCMR, CD82, ITGA5, IL16, NES, ABTB3, EMB, BASP1, DNPEP, BCL2L11, CADM1, NR3C1, HECA, CXCL12,
GAS7, NDRG1, AFF3, ADM, SLC16A3, RGCC, JAG1, SLFN5, SPATA13, EEIG1, PREX1, MARCKSL1, NAV2, CTSC, IFITM3, LOXL2, TUBA4A, CD7, ATP1B1, ID1, FOXO3, CNN2, KIT, IER2, SOCS2,
XBP1P1, CD96, DPYSL2, BCL11A, PRNP, LITAF, NOTCH1, ALOX5AP, CD8A, CD6, TGFBR3, TFRC, TRAF1, MLF2, ITM2A, HMOX1, PTCH1, SELENOP, FKBP5, RASSF5, PTGS2, HSPB1, IL1B
